Gene set: positive regulation of actin filament depolymerization
Species: Homo sapiens
Database: Harmonizome dataset GO Biological Process Annotations 2023
Description: Any process that activates or increases the frequency, rate or extent of actin depolymerization. (Gene Ontology, GO_0030836)
Link: http://amigo.geneontology.org/amigo/term/GO_0030836
Set type: biological process
Association: gene-biological process associations from curated gene annotations
Measurement: association by literature curation

Genes (11):
CARMIL1 CARMIL2 PLEK WASHC2C SEMA5A CFL2 CRACD PDXP F2RL1 ACTN2 VIL1
